Organism: Homo sapiens
Source: Harmonizome dataset GO Biological Process Annotations 2025
Set type: biological process
Association: gene-biological process associations from curated gene annotations
Measurement: association by literature curation

Genes (23):
ZFP36L2, APOA1, LGALS9, SOX9, ITGAV, MYC, DUSP5, KARS1, EGF, MAP2K2, PTGER4, MAPK3, DUSP6, RIPK2, MAP2K1, DUSP9, DUSP7, MAPK1, FGF10, ZFP36L1, HTR2B, CTSH, CDK1

Gene list: ERK1 and ERK2 cascade
An intracellular protein kinase cascade containing at least ERK1 or ERK2 (MAPKs), a MEK (a MAPKK) and a MAP3K. The cascade can also contain two additional tiers: the upstream MAP4K and the downstream MAP Kinase-activated kinase (MAPKAPK). The kinases in each tier phosphorylate and activate the kinases in the downstream tier to transmit a signal within a cell. (Gene Ontology, GO_0070371)
Link: http://amigo.geneontology.org/amigo/term/GO:0070371
